triglyceride catabolic process
Rattus norvegicus, Gene Ontology annotations

The chemical reactions and pathways resulting in the breakdown of a triglyceride, any triester of glycerol.

Identifier: GO:0019433
Synonyms: triacylglycerol catabolic process; triacylglycerol catabolism; triglyceride breakdown; triglyceride catabolism; triglyceride degradation
Parent terms: is a triglyceride metabolic process; is a acylglycerol catabolic process
Aspect: biological process
Evidence codes: IBA biological aspect of ancestor; IDA direct assay; IEA electronic annotation; IMP mutant phenotype; ISO sequence orthology; ISS sequence or structural similarity

Genes annotated directly (15):
- Apoa5 (apolipoprotein A5): involved in, ISO
- Apob (apolipoprotein B): acts upstream of or within, ISO | involved in, IMP PMID:9290048; IEA
- Apoc3 (apolipoprotein C3): acts upstream of or within, ISO | involved in, IBA; ISO
- Cps1 (carbamoyl-phosphate synthase 1): involved in, IEA; ISO
- Ddhd2 (DDHD domain containing 2): acts upstream of or within, ISO | involved in, ISO
- Fabp4 (fatty acid binding protein 4): involved in, ISO
- Gpihbp1 (glycosylphosphatidylinositol anchored high density lipoprotein binding protein 1): involved in, ISO
- Lipc (lipase C, hepatic type): involved in, IBA; ISO
- Lipe (lipase E, hormone sensitive type): acts upstream of or within, ISO | involved in, IDA PMID:14739077; IBA; IEA; ISO
- Lpl (lipoprotein lipase): involved in, ISS; IBA; ISO
- Mgll (monoglyceride lipase): involved in, IEA; ISO
- Plb1 (phospholipase B1): involved in, IDA PMID:9442064; IDA PMID:9442065
- Pnliprp2 (pancreatic lipase related protein 2): involved in, ISS; IBA; IEA; ISO
- Pnpla2 (patatin like domain 2, triacylglycerol lipase): acts upstream of or within, ISO | involved in, ISS; IBA; IEA; ISO
- Pnpla3 (patatin like domain 3, 1-acylglycerol-3-phosphate O-acyltransferase): involved in, IBA; IEA; ISO

Genes annotated directly: involved in, IBA (4):
- Lipg (lipase G, endothelial type)
- Pnlip (pancreatic lipase)
- Pnliprp1 (pancreatic lipase-related protein 1)
- Pnpla1 (patatin like domain 1, omega-hydroxyceramide transacylase)
